Organism: Schizosaccharomyces pombe
Source: PomBase single-locus phenotype annotations

Genes whose perturbation gives this phenotype (5):
- vtc4 (transporter chaperone complex subunit vtc4): vtc4delta (deletion, Other) PMID:37949217
- pqr1 (ubiquitin-protein ligase E3): pqr1delta (deletion, Other) PMID:37949217
- ryh1 (Rab family GTPase Ryh1): ryh1delta (deletion, microscopy) PMID:21035342
- ric1 (Rab-specific(Ryh1/Ypt6) Ric1-Rgp1 guanyl-nucleotide exchange factor subunit Ric1/Sat4): ric1delta (deletion, microscopy) PMID:21035342
- rgp1 (protein sat1): rgp1delta (deletion, microscopy) PMID:21035342

Phenotype: normal protein localization to cell periphery
A cell phenotype observed in the vegetative growth phase of the life cycle in which the localization of a protein to the cell periphery is normal (i.e. indistinguishable from wild type).
Identifier: FYPO:0005572
Synonyms: normal protein localisation to cell periphery; normal protein localization to cell periphery during vegetative growth
Parent terms: is a normal protein localization during vegetative growth
